ALPK3 (alpha kinase 3)
Homo sapiens, KEA3, BioGRID 2021 library

Content: binding partners from BioGRID

Interacting proteins (6):
HMGN2, SRPRB, PSMD1, H1-0, HNRNPA1, RPS11
